Gene set: MP_VENTRICLE_MYOCARDIUM_HYPOPLASIA
Species: Mus musculus
Database: MSigDB 2026.2.Mm, Mammalian Phenotype Ontology
Description: decrease in the number of normal cells in normal arrangement in the ventricle myocardium, typically resulting in decreased size
Exact source: MP:0010502

Members (71):
- Itgav (integrin alpha V)
- Foxp1 (forkhead box P1)
- Ncoa6 (nuclear receptor coactivator 6)
- Rbpj (recombination signal binding protein for immunoglobulin kappa J region)
- Lats2 (large tumor suppressor 2)
- Wasf2 (WASP family, member 2)
- Calr (calreticulin)
- Myl7 (myosin, light polypeptide 7, regulatory)
- Mapk7 (mitogen-activated protein kinase 7)
- Pparg (peroxisome proliferator activated receptor gamma)
- Rbp4 (retinol binding protein 4, plasma)
- Fadd (Fas associated via death domain)
- Zfpm2 (zinc finger protein, multitype 2)
- Tgfb2 (transforming growth factor, beta 2)
- Jarid2 (jumonji and AT-rich interaction domain containing 2)
- Csnk2a1 (casein kinase 2, alpha 1 polypeptide)
- Wnk1 (WNK lysine deficient protein kinase 1)
- Foxh1 (forkhead box H1)
- Zfp36l1 (zinc finger protein 36, C3H type-like 1)
- Nrg1 (neuregulin 1)
- Ate1 (arginyltransferase 1)
- Tgfbr3 (transforming growth factor, beta receptor III)
- Rbpms (RNA binding protein gene with multiple splicing)
- Atp2a2 (ATPase, Ca++ transporting, cardiac muscle, slow twitch 2)
- Slc8a1 (solute carrier family 8 (sodium/calcium exchanger), member 1)
- Txnrd2 (thioredoxin reductase 2)
- Nodal (nodal growth differentiation factor)
- Fgf16 (fibroblast growth factor 16)
- Notch1 (notch 1)
- Megf8 (multiple EGF-like-domains 8)
- Jup (junction plakoglobin)
- Shc1 (src homology 2 domain-containing transforming protein C1)
- Shroom3 (shroom family member 3)
- Map3k3 (mitogen-activated protein kinase kinase kinase 3)
- Grk2 (G protein-coupled receptor kinase 2)
- Egln1 (egl-9 family hypoxia-inducible factor 1)
- Rxra (retinoid X receptor alpha)
- Mycn (Mycn proto-oncogene, bHLH transcription factor)
- Ywhae (tyrosine 3-monooxygenase/tryptophan 5-monooxygenase activation protein, epsilon polypeptide)
- Ep300 (E1A binding protein p300)
- Fgfr2 (fibroblast growth factor receptor 2)
- Fendrr (Foxf1 adjacent non-coding developmental regulatory RNA)
- Ankrd17 (ankyrin repeat domain 17)
- Tead1 (TEA domain family member 1)
- Mef2c (myocyte enhancer factor 2C)
- Mapk11 (mitogen-activated protein kinase 11)
- Pdlim3 (PDZ and LIM domain 3)
- Flrt2 (fibronectin leucine rich transmembrane protein 2)
- Xirp2 (xin actin-binding repeat containing 2)
- Mospd3 (motile sperm domain containing 3)
- Ubp1 (upstream binding protein 1)
- Men1 (multiple endocrine neoplasia 1)
- Gja1 (gap junction protein, alpha 1)
- Pkp2 (plakophilin 2)
- Med24 (mediator complex subunit 24)
- Crebbp (CREB binding protein)
- Bmp10 (bone morphogenetic protein 10)
- Srsf5 (serine and arginine-rich splicing factor 5)
- Smyd1 (SET and MYND domain containing 1)
- Med1 (mediator complex subunit 1)
- Gata4 (GATA binding protein 4)
- Nprl3 (nitrogen permease regulator-like 3)
- Fbln1 (fibulin 1)
- Dll4 (delta like canonical Notch ligand 4)
- Sptbn1 (spectrin beta, non-erythrocytic 1)
- Gys1 (glycogen synthase 1, muscle)
- Mecom (MDS1 and EVI1 complex locus)
- Ttn (titin)
- Vegfa (vascular endothelial growth factor A)
- Vcam1 (vascular cell adhesion molecule 1)
- Casz1 (castor zinc finger 1)
